KLRK1 (Homo sapiens): relations recorded in curated interaction databases

KLRK1 interacts with ABCB8 (BioGRID) [PMID 33961781]; ACSL1 (BioGRID) [PMID 33961781]; ATP5MC1 (BioGRID) [PMID 33961781]; CANX (BioGRID) [PMID 33961781]; DCAF10 (BioGRID) [PMID 33961781]; DUSP29 (BioGRID) [PMID 33961781]; HCST (IntAct/BioGRID/HPRD) [PMID 10426994, 11239445, 20890284]; HLA-B (HPRD) [PMID 10426993, 11239445]; MICA (BIND/IntAct/HPRD) [PMID 10426993, 11239445, 11323699, 21712812]; MICB (HPRD) [PMID 11239445, 12902493]; NRDC (BioGRID) [PMID 33961781]; PDE4C (IntAct/BioGRID) [PMID 32296183]; PIGB (BioGRID) [PMID 33961781]; PRKDC (BioGRID) [PMID 33961781]; RAE1 (BioGRID) [PMID 11520456]; RAET1E (IntAct/HPRD) [PMID 12732206, 18544572, 19436053, 19658097, 28559451]; RAET1G (IntAct/HPRD) [PMID 15240696, 18544572, 19424970, 19658097]; RAET1L (IntAct) [PMID 19658097, 28559451]; REEP4 (BioGRID) [PMID 33961781]; RMND1 (BioGRID) [PMID 33961781]; RSPRY1 (BioGRID) [PMID 33961781]; SEC11A (BioGRID) [PMID 33961781]; SEL1L (BioGRID) [PMID 33961781]; SPCS1 (BioGRID) [PMID 33961781]; TMEM97 (BioGRID) [PMID 33961781].
KLRK1 interacts with TYROBP (HPRD) [PMID 12426564]; ULBP1 (IntAct/HPRD) [PMID 11239445, 28559451]; ULBP2 (IntAct/HPRD) [PMID 11239445, 19424970, 28559451]; ULBP3 (BIND/IntAct/HPRD) [PMID 11239445, 11754823, 18544572, 28559451]; VPS52 (BioGRID) [PMID 33961781]; ZNG1C (BioGRID) [PMID 33961781].
KLRK1 is in a complex with HCST (CORUM) [PMID 11239445]; MICA (CORUM) [PMID 11239445]; MICB (CORUM) [PMID 11239445]; ULBP1 (CORUM) [PMID 11239445]; ULBP2 (CORUM) [PMID 11239445]; ULBP3 (CORUM) [PMID 11239445].